Gene list: SHC-mediated signalling
Species: Homo sapiens
Database: Harmonizome dataset Reactome Pathways 2014
Set type: pathway

Genes (22):
PTPN11 TYK2 IL6ST IL6R RAF1 MAPK3 YWHAB MAPK1 CDK1 SHC2 MAP2K1 IL6 NRAS HRAS SHC3 KRAS SOS1 SHC1 GRB2 MAP2K2 JAK1 JAK2
